PMC5931986 F3
Homo sapiens, Enrichr library PFOCR Pathways 2023

Study: PMC5931986
Set type: genes read from a pathway figure of a published paper
Resource: https://pfocr.wikipathways.org/

Genes (10):
- NPM1 (nucleophosmin 1)
- PLK1 (polo like kinase 1)
- CDC14B (cell division cycle 14B)
- APC (APC regulator of Wnt signaling pathway)
- MDC1 (mediator of DNA damage checkpoint 1)
- POLL (DNA polymerase lambda)
- NUCLEOLIN (nucleolin multifunctional protein)
- ATM (ATM serine/threonine kinase)
- ATR (ATR checkpoint kinase)
- CDH1 (cadherin 1)
